Set: Kidney-L3-Descending Thin Limb Type 2
Species: Homo sapiens
Database: Enrichr library Azimuth 2023
Set type: marker genes of a cell type
Resource: https://azimuth.hubmapconsortium.org/

Genes (9):
ADAMTS9-AS1, GALNT14, ITGB8, KCTD16, LINC01320, MYO9A, PKHD1, STOX2, UNC5D
